Organism: Homo sapiens
Source: Human Phenotype Ontology gene annotations

Genes with this phenotype in their diseases (13):
- DNAJC30 (DnaJ heat shock protein family (Hsp40) member C30): Leber hereditary optic neuropathy (ORPHA:104, occasional)
- MT-ATP6 (mitochondrially encoded ATP synthase 6): Leber hereditary optic neuropathy (ORPHA:104, occasional)
- MT-CO1 (mitochondrially encoded cytochrome c oxidase I): Leber hereditary optic neuropathy (ORPHA:104, occasional)
- MT-CO3 (mitochondrially encoded cytochrome c oxidase III): Leber hereditary optic neuropathy (ORPHA:104, occasional)
- MT-CYB (mitochondrially encoded cytochrome b): Leber hereditary optic neuropathy (ORPHA:104, occasional)
- MT-ND1 (mitochondrially encoded NADH dehydrogenase 1): Leber hereditary optic neuropathy (ORPHA:104, occasional)
- MT-ND2 (mitochondrially encoded NADH dehydrogenase 2): Leber hereditary optic neuropathy (ORPHA:104, occasional)
- MT-ND4 (mitochondrially encoded NADH dehydrogenase 4): Leber hereditary optic neuropathy (ORPHA:104, occasional)
- MT-ND4L (mitochondrially encoded NADH 4L dehydrogenase): Leber hereditary optic neuropathy (ORPHA:104, occasional)
- MT-ND5 (mitochondrially encoded NADH dehydrogenase 5): Leber hereditary optic neuropathy (ORPHA:104, occasional)
- MT-ND6 (mitochondrially encoded NADH dehydrogenase 6): Leber hereditary optic neuropathy (ORPHA:104, occasional)
- NDUFS2 (NADH:ubiquinone oxidoreductase core subunit S2): Leber hereditary optic neuropathy (ORPHA:104, occasional)
- PRKAG2 (protein kinase AMP-activated non-catalytic subunit gamma 2): Wolff-Parkinson-White syndrome (OMIM:194200, 27/27); hypertrophic cardiomyopathy 6 (OMIM:600858, 2/5)

Further genes annotated to more specific terms (29):
- ATP1A3 (ATPase Na+/K+ transporting subunit alpha 3)
- BMP2 (bone morphogenetic protein 2)
- COX18 (cytochrome c oxidase assembly factor COX18)
- FNIP1 (folliculin interacting protein 1)
- GAA (alpha glucosidase)
- GTPBP3 (GTP binding protein 3, mitochondrial)
- IFNG (interferon gamma)
- JAG2 (jagged canonical Notch ligand 2)
- LAMP2 (lysosome associated membrane protein 2)
- MRPS14 (mitochondrial ribosomal protein S14)
- MT-CO2 (mitochondrially encoded cytochrome c oxidase II)
- MT-TC (mitochondrially encoded tRNA cysteine)
- MT-TF (mitochondrially encoded tRNA phenylalanine)
- MT-TH (mitochondrially encoded tRNA histidine)
- MT-TK (mitochondrially encoded tRNA lysine)
- MT-TL1 (mitochondrially encoded tRNA leucine 1 (UUA/G))
- MT-TL2 (mitochondrially encoded tRNA leucine 2 (CUN))
- MT-TQ (mitochondrially encoded tRNA glutamine)
- MT-TS1 (mitochondrially encoded tRNA serine 1 (UCN))
- MT-TS2 (mitochondrially encoded tRNA serine 2 (AGU/C))
- MT-TV (mitochondrially encoded tRNA valine)
- MT-TW (mitochondrially encoded tRNA tryptophan)
- MTFMT (mitochondrial methionyl-tRNA formyltransferase)
- MTO1 (mitochondrial tRNA translation optimization 1)
- NDUFAF1 (NADH:ubiquinone oxidoreductase complex assembly factor 1)
- TCAP (titin-cap)
- TNNI3 (troponin I3, cardiac type)
- TSC1 (TSC complex subunit 1)
- TSC2 (TSC complex subunit 2)

Phenotype: Ventricular preexcitation
An abnormality in which the cardiac ventricles depolarize too early as a result of an abnormality of cardiac conduction pathways such as an accessory pathway.
Identifier: HP:0004309
Synonyms: Pre-excitation syndrome; Preexcitation; Ventricular pre-excitation
Parent terms: is a Ventricular arrhythmia
Child terms with annotated genes: Wolff-Parkinson-White syndrome (37); Ventricular preexcitation with multiple accessory pathways (1)
